Disease: Cyclical vomiting syndrome (disorder)
Species: Homo sapiens
Database: DisGeNET, all sources
UMLS: C0152164
Class: Disease or Syndrome

Score 0.1 to 0.3 (1):
MT-TL1

Score below 0.1, mostly text-mined (27):
MMP9, IL6, ADM, AFP, CNR1, EDN1, GJA1, HMGB1, ICAM1, IL1A, IL1B, MMP3, NOS1, NOS2, OPRM1, PCYT1A, PPARG, PTGS2, RYR2, S100A1, S100B, ACSM3, TIMP3, KLF4, RETN,
MIR15A, CERNA3
